Organism: Aspergillus nidulans FGSC A4
Source: Gene Ontology annotations
Aspect: molecular function
Evidence codes: IBA biological aspect of ancestor; IEA electronic annotation

Genes annotated directly (2):
- ANIA_10879: enables, IBA; IEA
- ANIA_04415 (cytochrome c1 heme lyase CYT2): enables, IBA; IEA

GO term: holocytochrome-c synthase activity
Catalysis of the reaction: holocytochrome c = apocytochrome c + heme.
Identifier: GO:0004408
Parent terms: is a carbon-sulfur lyase activity; is a catalytic activity, acting on a protein
